regulation of lamellipodium assembly
Danio rerio, Gene Ontology annotations

Any process that modulates the rate, frequency or extent of the formation of a lamellipodium, a thin sheetlike extension of the surface of a migrating cell.

Identifier: GO:0010591
Parent terms: is a regulation of plasma membrane bounded cell projection assembly; is a regulation of lamellipodium organization
Regulates: regulates lamellipodium assembly
Child terms with annotated genes: positive regulation of lamellipodium assembly (1)
Aspect: biological process
Evidence codes: IBA biological aspect of ancestor

Genes annotated directly (2):
- cisha (cytokine inducible SH2 containing protein a): involved in, IBA
- twf2b (twinfilin actin-binding protein 2b): involved in, IBA

Further genes annotated to more specific terms (1):
brk1
